Organism: Homo sapiens
Source: DoRothEA, low-confidence levels D and E
Confidence scale: A (highest, curated) to E (lowest, predicted from motifs or co-expression)

Confidence E, positive mode of regulation (1005):
A2ML1, ABCA2, ABCC5, ABHD1, ABHD12B, ACACB, ACAD8, ACSF2, ACSL1, ACSS1, ACTB, ACTRT1, ADAM12, ADAM21, ADAM30, ADAMDEC1, ADAMTS18, ADARB2, ADGRG1, ADHFE1, ADPRHL1, ADSS1, AFAP1, AFAP1L1, AFF3,
AFM, AGAP3, AGGF1, AGMO, AGO1, AGPAT1, AGRN, AKIRIN1, AKR1C2, ALDH1L2, ALDH3B2, ALDH7A1, ALG14, ALOX5AP, AMELY, AMOTL1, ANGPT2, ANK2, ANKHD1, ANKK1, ANKRD28, ANKRD34C, ANKRD44, ANKRD65, ANOS1,
ANTXR1, AP1AR, AP2M1, AP4S1, APH1A, APLF, APP, APPL2, ARF6, ARGLU1, ARHGAP17, ARHGAP42, ARHGEF10L, ARHGEF2, ARID5B, ARK2C, ARL4C, ARMH3, ARNT2, ARPP21, ARRDC3, ARTN, ASB5, ASCC1, ASPH,
ATAD5, ATM, ATP10B, ATP2C1, AUTS2, AXIN2, B3GALNT2, BAHD1, BASP1, BAZ2A, BBOX1, BCKDK, BFSP1, BLNK, BMAL2, BMF, BMX, BRSK2, BSND, BTG1, BTNL3, C10orf55, C1orf198, C1R, C2,
C3orf52, C5orf34, C5orf47, C7, CA13, CACHD1, CACNB3, CALB1, CALHM6, CALML5, CAPG, CASP4, CBLB, CCDC154, CCDC171, CCDC30, CCDC88B, CCL8, CCM2L, CCR1, CD200, CD200R1L, CD36, CD40LG, CD44,
CDH11, CDH23, CDK12, CDK5R1, CDKN1A, CDYL, CEACAM21, CEACAM7, CECR2, CENPX, CEP170, CFAP43, CFAP65, CFAP69, CFAP90, CFLAR, CHAF1B, CHN2, CHODL, CHST5, CHST6, CHSY1, CIAO3, CLCC1, CLDN11,
CLEC16A, CLEC2B, CLIC1, CLTCL1, CMTM5, CNKSR3, CNOT6, CNR1, CNTRL, COL15A1, COL19A1, COL1A2, COL28A1, COL5A2, COPS7B, COQ8B, COX20, COX6A1, COXFA4L2, CP, CPA2, CPNE9, CPZ, CRHR1, CRIPT,
CRIPTO, CRYBG2, CRYGA, CRYM, CST11, CTCFL, CTSV, CTU1, CUEDC1, CWC25, CXCL16, CXCL8, CYBC1, CYP17A1, CYP27C1, CYP4B1, CYP4F3, CYP4X1, DAB2, DACT1, DAP, DBN1, DCAF10, DCDC1, DCLK2,
DDX39A, DDX46, DEFA5, DEFA6, DENND2B, DENND3, DENND5A, DHX57, DHX9, DICER1, DIDO1, DIP2A, DLAT, DLG1, DLGAP1, DMAC2L, DMD, DMXL2, DNAAF4, DNHD1, DNMBP, DOCK10, DPM2, DPY30, DSG4,
DST, DYNC2LI1, DYNLL2, DYRK2, DYRK3, DZANK1, E2F7, EARS2, EBAG9, EDC4, EEF1AKMT3, EEIG2, EFCAB5, EFNA1, EGFL6, EHMT2, EID1, EID2, EIF4E3, EIF4EBP2, EIF4G2, ELAPOR1, ELAVL4, ELK3, ELMO2,
EML4, ENOPH1, ENPP2, EPB41L2, EPHA10, EPHB1, EPS8, ERBB3, ERMN, ERVV-1, ESM1, ESYT2, ETV7, EXPH5, EZH1, F11R, FABP6, FAM107B, FAM153B, FAM171B, FAM217A, FAM240A, FAM3C, FAP, FAS,
FBLIM1, FGA, FGF8, FHAD1, FKBP5, FMN2, FNBP1L, FNDC1, FOXP1, FRMD6, FSIP1, FTHL17, GAB2, GABRR3, GADD45A, GAK, GARIN4, GAS2, GATAD2A, GCA, GCNT1, GCNT2, GDF15, GEMIN6, GGA1,
GGA3, GGCX, GJA1, GLB1L3, GLI3, GLIS3, GMFB, GNA13, GNG2, GNG8, GOLGB1, GP5, GPALPP1, GPC2, GPHB5, GPHRA, GPR137B, GPR176, GPR18, GPR35, GPR68, GPR78, GPX4, GREB1, GRHL2,
GSTA4, GSTM1, GSTM5, GSX2, GTF2F2, GTF2H5, GTF2IRD1, GUCY2F, GYG1, H2AC6, H6PD, HACE1, HBG2, HBZ, HDAC4, HDAC8, HEPH, HHIPL1, HIF3A, HIGD1C, HIPK3, HLA-DOB, HMGA2, HMGCR, HNRNPA1L2,
HNRNPDL, HNRNPK, HOMER3, HOXA13, HR, HRH1, HS3ST3B1, HSD11B1, HSFX2, HSP90AB1, HSPA4L, HTRA4, HYLS1, ICOSLG, IDUA, IER3, IER5L, IFI44, IFNA6, IFNAR1, IFRD1, IFT122, IGF1R, IGF2BP2, IGSF6,
IL13RA1, IL1RAPL1, IL25, IL26, IL37, IL4R, IL5RA, IMMT, ING1, INPP5D, INSRR, INTS4, IP6K3, IQGAP2, IRAG1, ITFG1, ITGA2, ITGA7, ITGB1, ITGB8, ITGBL1, ITSN2, KAZN, KCNH8, KCNIP4,
KCNJ2, KCNN1, KDM5B, KIAA0319L, KIAA1586, KIAA1671, KIF21B, KIF26B, KIF2A, KIF5C, KLF15, KLF7, KLHL5, KLK3, KMT2A, KMT5B, KRTAP11-1, KRTAP12-2, KRTAP24-1, KRTDAP, L3MBTL1, LAMA5, LARP1B, LCE1E, LCE2A,
LDLR, LHFPL2, LIF, LIN7A, LIPA, LIPG, LMBR1L, LMNA, LMO4, LOX, LPCAT1, LPCAT2, LPIN2, LRRC45, LRRC8B, LRRD1, LRRIQ1, LRTM1, LSMEM1, LSMEM2, LXN, LY6G5C, LZTS2, MACROH2A2, MAFB,
MAGEB4, MAK, MAOA, MAP2K4, MAP3K11, MAP3K5, MAP4K4, MARCKS, MARCKSL1, MARK3, MBIP, MBNL2, MBTD1, MCRIP1, MDK, MECOM, MEF2A, MEF2C, MEMO1, MEPE, MET, MEX3A, MEX3B, MEX3D, MFAP2,
MFAP5, MGAT5, MICOS10, MICOS10-NBL1, MICU1, MINK1, MINPP1, MLF2, MMP10, MMP11, MMP14, MMS19, MOS, MOXD1, MPG, MPHOSPH6, MPND, MPPED2, MPV17, MROH9, MRPL47, MRPS31, MS4A5, MS4A6E, MSANTD2,
MSANTD3, MSC, MSI1, MSL1, MTCL1, MTHFR, MTMR1, MTMR6, MTMR7, MUC15, MXRA5, MXRA8, MYCBP2, MYCN, MYF6, MYL10, MYL3, MYLK, MYLK4, MYO1A, MYO1B, MYO1E, MYO6, MYO7B, MYO9A,
MYT1, NAA40, NAV1, NBPF11, NBPF12, NBPF4, NBPF6, NCALD, NCAM1, NDRG2, NDUFB5, NDUFV3, NEK2, NELFCD, NEXN, NFATC3, NFE2, NFIA, NFIB, NFKBIE, NHSL3, NKAPL, NKX3-1, NOD2, NONO,
NOX4, NPHP4, NREP, NSMCE4A, NT5C, NTS, NUP107, NUP35, OBSCN, OCIAD2, ODAD2, OIT3, OLIG1, OPALIN, OPN4, OPN5, OR10A7, OR10AG1, OR10Q1, OR10R2, OR11H4, OR12D3, OR1L8, OR1Q1, OR2C3,
OR2D2, OR2L5, OR4C3, OR4K17, OR4L1, OR4P4, OR51B4, OR51G1, OR6A2, OR9G9, OTX2, OVOL1, P2RY12, P2RY6, P4HA2, PAK6, PAM, PAMR1, PAPOLG, PATJ, PBX1, PCCA, PCDHA4, PCDHGB1, PCLO,
PCSK2, PDCD1LG2, PDE4C, PDIA4, PDIA5, PDPN, PDZK1IP1, PERP, PES1, PEX11G, PEX14, PEX5L, PGLYRP2, PGM2L1, PHACTR3, PHAX, PHEX, PHF10, PHF19, PHLDB2, PHLPP2, PHTF2, PI3, PIDD1, PIGV,
PKD1L1, PKD2L1, PKM, PLA2G4F, PLA2R1, PLAC1, PLAU, PLCB4, PLCG1, PLCZ1, PLEKHA1, PLEKHA7, PLK2, PLOD2, PLPP5, PLPP7, PLPPR4, PLRG1, PLXDC2, PLXNB1, PM20D2, PMPCA, PNPLA8, PNPT1, PODXL,
PPP1R14B, PPP1R14D, PPP1R35, PPP2R5A, PPP2R5D, PRDM10, PRG2, PRG3, PRMT7, PROK2, PROSER2, PROX1, PRPF18, PRPF3, PRR29, PRR5L, PRSS12, PSD3, PSMA1, PSMC5, PSMD2, PSORS1C1, PTBP3, PTMA, PTOV1,
PTPN12, PTPN2, PTTG1IP, PYROXD2, RAB32, RAB7A, RABGAP1L, RAI14, RANBP17, RAP2B, RASA4B, RASAL3, RASGRF1, RASGRP3, RB1CC1, RBBP9, RCCD1, RCN3, REPIN1, REXO5, RGS22, RHAG, RHBDF1, RHOJ, RIC3,
RIN2, RIPOR1, RMI1, RNF216, RNF25, RNF38, RNF6, RP1, RPGRIP1, RPL36A, RPL5, RPS6KC1, RRS1, RTL6, RUBCN, RUBCNL, RUNX1, RUNX1T1, RYR2, S100A10, S100A16, SAC3D1, SALL4, SAMD13, SAMD5,
SAT1, SC5D, SCIN, SCLT1, SCN10A, SCRN1, SDC1, SDC3, SELENOO, SEMA7A, SEPTIN2, SERINC5, SERPINE2, SERPINH1, SESN3, SETDB2, SFPQ, SFT2D2, SFT2D3, SFXN5, SGCB, SGCD, SH3BP2, SHANK1, SHB,
SHC2, SHC4, SHISAL2A, SHQ1, SHROOM1, SIGLEC12, SIGLEC8, SIL1, SIN3B, SINHCAF, SIRPB2, SLC10A5, SLC13A1, SLC1A6, SLC22A10, SLC24A1, SLC25A22, SLC25A44, SLC27A2, SLC2A7, SLC30A8, SLC35F2, SLC36A1, SLC38A1, SLC38A5,
SLC39A8, SLC41A3, SLC43A3, SLC44A1, SLC68A1, SLC6A12, SLC6A14, SLC6A9, SLC9A4, SLC9B2, SLC9C2, SLCO1B1, SLCO5A1, SLFN12, SLIT3, SMAD3, SMARCA4, SMARCC1, SMO, SMS, SNAPC1, SNRNP70, SNX13, SNX18, SOFU1,
SORBS1, SOX5, SP8, SPARCL1, SPATA13, SPATA31D1, SPATA31D3, SPATA31D4, SPATA31G1, SPCS3, SPEF2, SPHK1, SPINT1, SPMIP3, SPOCD1, SPRED1, SPRR1B, SRGAP1, SRPRB, SSH1, ST20, ST3GAL4, STAP2, STARD13, STARD9,
STATH, STK36, STK4, STMN1, STMN3, STYXL1, SUFU, SYN3, SYNJ2BP, SYNJ2BP-COX16, SYTL2, TAAR2, TAB2, TADA3, TANC2, TBC1D22B, TBC1D30, TBC1D31, TBC1D32, TBX19, TCF4, TCF7, TCN2, TEAD1, TEAD2,
TEPSIN, TES, TEX11, TEX38, TEX46, TEX56P, TF, TFF1, TFPI, TFPI2, TG, TGFB1, TGFBR1, TGIF1, TGIF2, TGM7, THADA, THAP1, THAP12, THBS1, THBS2, TIAM2, TIMP4, TINAG, TJP2,
TMC6, TMCO2, TMEM107, TMEM132A, TMEM138, TMEM150A, TMEM181, TMEM200A, TMEM207, TMEM255B, TMEM269, TMEM39B, TMEM43, TMEM51, TMEM94, TMPRSS11D, TMPRSS3, TMSB10, TMSB4Y, TMTC4, TMUB2, TNFAIP3, TNFRSF11B, TNFRSF8, TNFSF10,
TNK2, TP63, TPBG, TPD52L1, TRAPPC14, TRARG1, TRGC1, TRIB1, TRIM34, TRMT44, TRPM6, TRPS1, TRPV3, TRPV6, TSFM, TSN, TSTD3P, TTC21A, TTC3, TTC36, TTK, TTLL13, TTLL7, TUBB2B, TUBG2,
TWIST1, UBAC2, UBE2E2, UBE2T, UBE2Z, UBE3B, UBL3, URI1, USH1C, USP25, USP30, USP36, USP54, USP7, VASH2, VCPKMT, VGLL4, VNN1, VPS13D, VWA3B, VWA5A, VWA7, VWA8, WBP1L, WDFY1,
WDR33, WDR59, WRN, WWTR1, XPC, XPO1, XRRA1, YDJC, YIPF6, YLPM1, YWHAG, ZAN, ZBTB20, ZBTB38, ZBTB7C, ZCWPW1, ZDHHC3, ZFAND5, ZFHX3, ZFP36L1, ZFTA, ZKSCAN4, ZMAT1, ZMAT3, ZNF112,
ZNF248, ZNF263, ZNF275, ZNF285, ZNF300, ZNF335, ZNF343, ZNF358, ZNF429, ZNF483, ZNF549, ZNF558, ZNF560, ZNF561, ZNF573, ZNF574, ZNF608, ZNF611, ZNF638, ZNF692, ZNF697, ZNF775, ZNF8, ZNF841, ZNF85,
ZNF875, ZNG1E, ZPR1, ZSCAN26, ZSWIM4

Transcription factor: SOX4 (SRY-box transcription factor 4)
